Relations of Homo sapiens FRS2 in curated interaction databases, through Pathway Commons

FRS2 interacts with ACE2 (BioGRID) [PMID 34709727]; AFDN (BioGRID) [PMID 34079125]; ALK (IntAct/BioGRID) [PMID 35384245]; ANLN (BioGRID) [PMID 31586073]; ARF6 (BioGRID) [PMID 34079125]; ARL13B (BioGRID) [PMID 35844135]; BECN1 (IntAct/BioGRID) [PMID 25814554]; BRAF (HPRD) [PMID 11278445]; C11orf52 (BioGRID) [PMID 34079125]; CAV1 (BioGRID) [PMID 34079125]; CBL (BioGRID/HPRD) [PMID 11997436, 17944804, 20038681]; CCDC6 (BioGRID) [PMID 11360177, 32062451]; CDC42 (BioGRID) [PMID 31871319]; CDH1 (BioGRID) [PMID 25468996]; CDK3 (BioGRID) [PMID 32296183]; CFTR (IntAct) [PMID 36012204]; CRK (BioGRID/HPRD) [PMID 10092678, 11278445]; CXADR (BioGRID) [PMID 34079125]; DDR1 (HPRD) [PMID 10783152]; DIRAS3 (BioGRID) [PMID 34079125]; DNAJC5 (BioGRID) [PMID 33957083]; EBAG9 (BioGRID) [PMID 34079125]; EGFR (IntAct/BioGRID/HPRD) [PMID 11278445, 12974390, 35384245]; EPB41L4A (BioGRID) [PMID 34079125]; EPHA4 (IntAct/BioGRID) [PMID 16365308, 35384245].
FRS2 interacts with EZR (BioGRID) [PMID 34079125]; FGFR1 (BIND/IntAct/BioGRID/HPRD) [PMID 9660748, 10464310, 10629055, 11090629, 11877385, 18022941 and 2 more]; FGFR2 (IntAct/BioGRID) [PMID 15629145, 21596750, 35384245]; FGFR3 (IntAct/BioGRID) [PMID 35384245]; FGFR4 (IntAct/BioGRID) [PMID 35384245]; FLOT1 (BioGRID) [PMID 22235335, 34079125]; GAB1 (BioGRID/HPRD) [PMID 11353842, 25159185]; GAB2 (BioGRID) [PMID 25159185]; GJA1 (BioGRID) [PMID 34079125]; GJD3 (BioGRID) [PMID 34079125]; GRB2 (BIND/IntAct/BioGRID/HPRD) [PMID 8780727, 9182757, 9632781, 10092678, 11997436, 12974390 and 6 more]; INSR (BioGRID/HPRD) [PMID 10650943]; KCNJ2 (IntAct) [PMID 32541000]; KDR (HPRD) [PMID 12154000]; KIF14 (BioGRID) [PMID 31586073]; KRAS (BioGRID) [PMID 30639242, 34079125]; LAMTOR1 (BioGRID) [PMID 34079125]; LCK (BioGRID) [PMID 34079125]; LTK (IntAct/BioGRID) [PMID 35384245]; LYN (BioGRID) [PMID 23503679, 34079125]; MAPK1 (BioGRID/HPRD) [PMID 12419216, 12974390, 32296183]; MAPK3 (BioGRID) [PMID 12974390]; MARCKS (BioGRID) [PMID 34079125]; NCK1 (HPRD) [PMID 12154000]; NRAS (BioGRID) [PMID 30639242].
FRS2 interacts with NRP1 (BioGRID) [PMID 34709727]; NTRK1 (BIND/IntAct/BioGRID/HPRD) [PMID 10092678, 10629055, 35384245]; NTRK2 (IntAct/BioGRID) [PMID 10092678, 35384245]; NTRK3 (IntAct/BioGRID) [PMID 10092678, 35384245]; OCLN (BioGRID) [PMID 34079125]; PAK1 (HPRD) [PMID 12154000]; PARD3 (BioGRID) [PMID 34079125]; PCM1 (BioGRID) [PMID 11360177, 32062451]; PDGFRB (BioGRID) [PMID 19339244]; PIN1 (BioGRID) [PMID 32296183]; PKHD1 (BioGRID) [PMID 34079125]; PRKCI (BioGRID/HPRD) [PMID 10383403]; PRKCZ (HPRD) [PMID 10383403]; PTPN11 (BIND/IntAct/BioGRID/HPRD) [PMID 9632781, 10650943, 11360177, 12974390, 16573649, 22974441 and 3 more]; PTPRA (BioGRID) [PMID 32062451]; PTPRF (HPRD) [PMID 10822386]; RAB11A (BioGRID) [PMID 34079125, 37232246]; RAB25 (BioGRID) [PMID 37232246]; RAB35 (BioGRID) [PMID 34079125]; RAB4A (BioGRID) [PMID 34079125]; RAB5A (BioGRID) [PMID 34079125]; RAB9A (BioGRID) [PMID 34079125]; RAC1 (BioGRID) [PMID 31871319]; RAC2 (BioGRID) [PMID 31871319]; RAC3 (BioGRID) [PMID 31871319].
FRS2 interacts with RAP1GAP (HPRD) [PMID 11278445]; RAPGEF1 (HPRD) [PMID 11278445]; RET (BIND/BioGRID/HPRD) [PMID 11360177, 11390647, 32062451]; RHOA (BioGRID) [PMID 31871319]; RHOB (BioGRID) [PMID 31871319, 34079125]; RHOC (BioGRID) [PMID 31871319]; RHOF (BioGRID) [PMID 31871319]; RHOG (BioGRID) [PMID 31871319]; RHOJ (BioGRID) [PMID 31871319]; RHOQ (BioGRID) [PMID 31871319]; RHOU (BioGRID) [PMID 31871319]; RND1 (HPRD) [PMID 15738000]; RNF123 (BioGRID) [PMID 29676528]; RNF43 (BioGRID) [PMID 34702444]; RPS6 (IntAct/BioGRID) [PMID 25814554]; RPS6KA1 (BioGRID) [PMID 31678930]; RPS6KA2 (BioGRID) [PMID 31678930]; RPS6KA3 (BioGRID) [PMID 31678930]; RYK (IntAct/BioGRID) [PMID 35384245]; SH2B1 (IntAct) [PMID 24396070]; SORBS1 (BioGRID) [PMID 22235335]; SOS1 (BioGRID/HPRD) [PMID 9182757, 9797459, 10783152, 11997436, 16893902]; SPRY2 (BioGRID) [PMID 15004239]; SRC (HPRD) [PMID 10092678]; STX4 (BioGRID) [PMID 34079125].
FRS2 interacts with STX6 (BioGRID) [PMID 34079125]; STX7 (BioGRID) [PMID 34079125]; TMEM17 (IntAct/BioGRID) [PMID 26638075]; TRIM25 (BioGRID) [PMID 29117863]; YJU2 (BioGRID) [PMID 32296183]; ZFPL1 (BioGRID) [PMID 34079125].